spermidine transmembrane transporter activity
Sus scrofa, Gene Ontology annotations

Enables the transfer of spermidine, N-(3-aminopropyl)-1,4-diaminobutane, from one side of a membrane to the other.

Identifier: GO:0015606
Parent terms: is a polyamine transmembrane transporter activity
Aspect: molecular function
Evidence codes: IEA electronic annotation; ISS sequence or structural similarity

Genes annotated directly (3):
- SLC22A16 (solute carrier family 22 member 16): enables, IEA
- SLC22A1 (solute carrier family 22 member 1): enables, IEA; ISS
- SLC22A2 (solute carrier family 22 member 2): enables, ISS
